Panel: Mendeliome (part 5 of 24)
Species: Homo sapiens
Database: PanelApp Australia gene panels (green: diagnostic grade; amber: borderline; red: low evidence)
Description: This panel was developed and is maintained by VCGS, and contains genes currently associated with Mendelian gene disorders. This excludes genes listed in the Incidentalome. It is a consensus panel used by RMH.

Genes on the panel, continued:
- NFIB: green, (monoallelic; Macrocephaly, acquired, with impaired intellectual development, MIM#618286) PMID:30388402
- BLK: red, (monoallelic; Common variable immunodeficiency, MONDO:0015517) PMID:19667185 PMID:23224494
- TRIM71: green, (monoallelic; Congenital hydrocephalus 4 (MIM#618667)) PMID:29983323 PMID:32168371
- IDH3B (isocitrate dehydrogenase (NAD(+)) 3 non-catalytic subunit beta): green, (biallelic; Retinitis pigmentosa 46, MIM# 612572) PMID:18806796 PMID:31736247
- RRM2B (ribonucleotide reductase regulatory TP53 inducible subunit M2B): green, (both monoallelic and biallelic; Mitochondrial DNA depletion syndrome 8A (encephalomyopathic type with renal tubulopathy) MIM#612075; Mitochondrial DNA depletion syndrome 8B (MNGIE type) MIM#61) PMID:24741716 PMID:32827185
- KANK2: green, (biallelic; Palmoplantar keratoderma and woolly hair (MIM#616099); Nephrotic syndrome, type 16, MIM#617783) PMID:25961457 PMID:24671081
- NRP2: red, (monoallelic; Hypogonadotropic hypogonadism, MONDO:0018555) PMID:34636164 PMID:28334861
- CHRM5: red, (biallelic; Congenital anomaly of kidney and urinary tract, (MONDO:0019719), CHRM5-related) PMID:37213061
- KLF4: green, (monoallelic; Hereditary palmoplantar keratoderma MONDO:0019272, KFL4-related) PMID:10431239
- NOL3: red, (monoallelic; Myoclonus, familial, 1 MIM#614937) PMID:22926851
- NDUFAF6: green, (biallelic; Mitochondrial complex I deficiency, nuclear type 17 (MIM#618239)) PMID:30642748
- JAKMIP1: amber, (monoallelic; Neurodevelopmental disorder (MONDO#0700092), JAKMIP1-related) PMID:29158550 PMID:26627310
- ARMC12: green, (biallelic; spermatogenic failure MONDO:0004983) PMID:35534203 PMID:33536340
- DGAT1: green, (biallelic; Diarrhoea 7, protein-losing enteropathy type, MIM# 615863) PMID:33261563 PMID:32786057
- ZBTB26 (zinc finger and BTB domain containing 26): green, (monoallelic; Congenital hypothyroidism MONDO:0018612) PMID:34946811
- ATG2A: red, (biallelic; complex neurodevelopmental disorder, ATG2A-related - MONDO:0100038)
- CLRN2: green, (biallelic; Non-syndromic hearing loss; Deafness, autosomal recessive 117, MIM#	619174) PMID:39446282 PMID:38243601
- MARK4: red, (monoallelic; neurodevelopmental disorder (MONDO:0700092), MARK4-related)
- SPEF2: green, (biallelic; Spermatogenic failure 43, MIM#618751; Spermatogenic failure 43, MIM#618751) PMID:31151990 PMID:31278745
- SCARB2: green, (biallelic; Progressive Myoclonus Epilepsy, MONDO:0020074; Epilepsy, progressive myoclonic 4, with or without renal failure, MIM #254900) PMID:18308289 PMID:18424452
- MAOA: green, (x-linked; Brunner syndrome, MIM# 300615) PMID:25807999 PMID:24169519
- SF3B4: green, (monoallelic; Acrofacial dysostosis 1, Nager type, MIM# 154400) PMID:22541558 PMID:23568615
- MAGED2: green, (x-linked; Bartter syndrome, type 5, antenatal, transient, MIM# 300971) PMID:27120771
- DNAJC6 (DnaJ heat shock protein family (Hsp40) member C6): green, (biallelic; Parkinson disease 19a, juvenile-onset - MIM#615528; Parkinson disease 19b, early-onset - MIM#615528)
- ABCD1: green, (x-linked; Adrenoleukodystrophy MIM#300100)
- TWIST2 (twist family bHLH transcription factor 2): green, (both monoallelic and biallelic; Ablepharon-macrostomia syndrome, MIM# 200110; Barber-Say syndrome, MIM# 209885) PMID:26119818 PMID:20691403
- TIMELESS: red, (monoallelic; Advance sleep phase syndrome MONDO:0015609) PMID:31138685
- PLOD2: green, (biallelic; Bruck syndrome 2, MIM# 609220) PMID:22689593 PMID:12881513
- MEPE: amber, (monoallelic; Nonsyndromic genetic hearing loss, MONDO:0019497, MEPE-related; hereditary congenital facial paresis) PMID:30287925
- MRPS7: amber, (biallelic; Combined oxidative phosphorylation deficiency 34, MIM# 617872) PMID:25556185 PMID:36421788
- PABPN1 (poly(A) binding protein nuclear 1): green, (both monoallelic and biallelic; Oculopharyngeal muscular dystrophy - MIM#164300) PMID:19080757 PMID:33805441
- SPARCL1: red, (monoallelic; Corneal dystrophy, MONDO:0018102) PMID:39169229
- DHX32: amber, (monoallelic; Neurodevelopmental disorder, MONDO:0700092, DHX32-related)
- STX1A: green, (both monoallelic and biallelic; neurodevelopmental disorder MONDO#0700092, STX1A-related)
- LCP2: green, (biallelic; Immunodeficiency 81, MIM# 619374; Severe combined immunodeficiency) PMID:33231617 PMID:36474126
- IRF1: green, (biallelic; Immunodeficiency 117, mycobacteriosis, autosomal recessive, MIM# 620668) PMID:36736301
- ZNF644: green, (monoallelic; Myopia 21, autosomal dominant, MIM# 614167) PMID:21695231 PMID:30834109
- PAK3: green, (x-linked; Mental retardation, X-linked 30/47, MIM# 300558; Intellectual disability) PMID:9731525 PMID:10946356
- NIN (ninein): red, (biallelic; Seckel syndrome 7, MIM#614851) PMID:22933543 PMID:40751525
- PLG: green, (both monoallelic and biallelic; Hereditary angioedema-4 (HAE4), MIM#619360; Plasminogen deficiency, type I, MIM# 217090) PMID:28795768 PMID:29548426
- KRT4: green, (monoallelic; White sponge naevus 1, MIM# 193900) PMID:7493030 PMID:10652003
- PRSS8: amber, (biallelic; ichthyosis MONDO:0019269, PRSS8-related) PMID:36715754
- ALDH18A1: green, (both monoallelic and biallelic; Cutis laxa, autosomal recessive, type IIIA MIM#219150; Spastic paraplegia 9A, autosomal dominant MIM#601162) PMID:32221810 PMID:11092761
- VPS50: green, (biallelic; Neurodevelopmental disorder with microcephaly, seizures, and neonatal cholestasis , MIM#619685; Neonatal cholestatic liver disease) PMID:34037727
- SLC17A3: red, (monoallelic; [Uric acid concentration, serum, QTL4], MIM# 612671, {Gout susceptibility 4}, MIM#612671) PMID:34290818 PMID:20810651
- KLHL24 (kelch like family member 24): green, (both monoallelic and biallelic; Epidermolysis bullosa simplex 6, generalized intermediate, with or without cardiomyopathy MIM# 617294; Cardiomyopathy, familial hypertrophic, 29, with polygluco) PMID:29779254 PMID:30120936
- SHANK2: green, (monoallelic; {Autism susceptibility 17}; Autism spectrum disorder with or without intellectual disability) PMID:30072871 PMID:30911184
- LRRC23: green, (biallelic; Spermatogenic failure 92, MIM# 620848) PMID:37804054 PMID:38091523
- AUH: green, (biallelic; 3-methylglutaconic aciduria, type I, MIM# 250950) PMID:12434311 PMID:16354225
- KIF23: amber, (monoallelic; Anaemia, congenital dyserythropoietic, type IIIA 105600) PMID:23570799 PMID:33159567
- ACE: green, (biallelic; Renal tubular dysgenesis, MIM# 267430) PMID:16116425 PMID:22095942
- SGCA: green, (biallelic; Muscular dystrophy, limb-girdle, autosomal recessive 3 MIM#608099; autosomal recessive limb-girdle muscular dystrophy, MONDO:0015152) PMID:30007747 PMID:9192266
- ALOXE3: green, (biallelic; Ichthyosis, congenital, autosomal recessive 3, MIM#606545) PMID:16116617 PMID:31046801
- SATB2: green, (monoallelic; Glass syndrome, MIM# 612313; MONDO:0100147) PMID:29023086 PMID:28151491
- NTRK2: green, (monoallelic; Epileptic encephalopathy, early infantile, 58, MIM# 617830; Obesity, hyperphagia, and developmental delay, MIM# 613886) PMID:29100083 PMID:15494731
- DAB1: red, (both monoallelic and biallelic; Spinocerebellar ataxia 37 MIM#615945; Neurodevelopmental disorder, MONDO:0700092, DAB1-related) PMID:28686858 PMID:33928188
- ACP2: red, (biallelic; Lysosomal acid phosphatase deficiency, MIM# 200950) PMID:5410815
- ZIC2: green, (monoallelic; Holoprosencephaly 5, MIM# 609637; MONDO:0012322) PMID:9771712 PMID:11285244
- PTH: green, (both monoallelic and biallelic; Hypoparathyroidism, familial isolated 1, MIM# 146200) PMID:2212001 PMID:1302009
- C8G: red, (unknown)
- HSCB (HscB mitochondrial iron-sulfur cluster cochaperone): amber, (biallelic; Anaemia, sideroblastic, 5, MIM# 619523) PMID:32634119
- CAPZA2: green, (monoallelic; Neurodevelopmental disorder, MONDO:0700092, CAPZA2-related) PMID:32338762 PMID:38374166
- VPS13D: green, (biallelic; Spinocerebellar ataxia, autosomal recessive 4, MIM# 607317) PMID:29604224 PMID:29518281
- CASP10: amber, (monoallelic; Autoimmune lymphoproliferative syndrome, type II MIM#603909) PMID:34329798 PMID:34384744
- RDH8: red, (biallelic; Stargardt disease 5, MIM# 621259) PMID:37628710 PMID:18048336
- FLRT3: red, (monoallelic; Hypogonadotropic hypogonadism 21 with anosmia (MIM# 615271)) PMID:23643382 PMID:31200363
- SLK: green, (biallelic; Neurodevelopmental disorder, MONDO:0700092, SLK-related) PMID:40347834
- EFEMP2: green, (biallelic; Autosomal recessive cutis laxa type 1B (ARCL1B), MIM# 614437) PMID:30140196 PMID:23532871
- TERB2: amber, (biallelic; Spermatogenic failure 59, MIM#	619645) PMID:33211200
- FOXE1: green, (biallelic; Bamforth-Lazarus syndrome, MIM# 241850; MONDO:0009437) PMID:9697705 PMID:12165566
- ATE1: red, (biallelic; Congenital heart disease, MONDO:0005453)
- EXOSC4: amber, (biallelic; Neurodevelopmental disorder, MONDO:0700092) PMID:39009343 PMID:37961665
- GRHL2: green, (both monoallelic and biallelic; Ectodermal dysplasia/short stature syndrome MIM#616029; Corneal dystrophy, posterior polymorphous, 4, MIM# 618031) PMID:25152456 PMID:29499165
- MAST2: red, (monoallelic; Thrombophilia; venous thrombosis)
- PDGFRB (platelet derived growth factor receptor beta): green, (monoallelic; Basal ganglia calcification, idiopathic, 4, MIM# 615007; Kosaki overgrowth syndrome, MIM# 616592) PMID:30573803 PMID:26279204
- PRORP: green, (biallelic; Combined oxidative phosphorylation deficiency 54, MIM#	619737)
- RSPO1: green, (biallelic; Palmoplantar hyperkeratosis with squamous cell carcinoma of skin and sex reversal MIM#610644; Palmoplantar hyperkeratosis and true hermaphroditism MIM#610644) PMID:17041600 PMID:18085567
- MAMDC2: amber, (monoallelic; Muscular Dystrophy MONDO:0020121, MAMDC2-related) PMID:37503746
- JAM2: green, (biallelic; Basal ganglia calcification, idiopathic, 8, autosomal recessive MIM#618824) PMID:31851307
- DOK7: green, (biallelic; Myasthenic syndrome, congenital, 10, MIM# 254300; Fetal akinesia deformation sequence 3, MIM# 618389) PMID:16917026 PMID:18626973
- MYO6: green, (both monoallelic and biallelic (but biallelic mutations cause a more severe disease form); Deafness, autosomal dominant 22, MIM# 606346; Deafness, autosomal recessive 37, MIM# 607821) PMID:24105371 PMID:11468689
- HES7 (hes family bHLH transcription factor 7): green, (biallelic; Spondylocostal dysostosis 4, autosomal recessive MIM#613686) PMID:29459493 PMID:23897666
- ZBTB7B: amber, (monoallelic; Inborn error of immunity, MONDO:0003778, ZBTB7B-related) PMID:40392549
- NDUFB8: green, (biallelic; Mitochondrial complex I deficiency, nuclear type 32 - MIM#618252) PMID:29429571
- SLCO1B1 (solute carrier organic anion transporter family member 1B1): green, (other; Hyperbilirubinemia, Rotor type, digenic	237450) PMID:30250148 PMID:24918167
- RPE65: green, (both monoallelic and biallelic; Leber congenital amaurosis 2 MIM#204100; Retinitis pigmentosa 20 MIM#613794) PMID:14962443 PMID:12960219
- TRAIP: green, (biallelic; Seckel syndrome 9, MIM# 616777) PMID:26595769
- RNF113A: green, (x-linked; Trichothiodystrophy 5, nonphotosensitive; OMIM #300953) PMID:25612912 PMID:31793730
- RPS19: green, (monoallelic; Diamond-Blackfan anemia 1, MIM# 105650; MONDO:0007110) PMID:9988267 PMID:10590074
- INF2: green, (monoallelic; Charcot-Marie-Tooth disease, dominant intermediate E, MIM# 614455; Glomerulosclerosis, focal segmental, 5, MIM# 613237) PMID:22187985 PMID:30680856
- PRUNE1: green, (biallelic; Neurodevelopmental disorder with microcephaly, hypotonia, and variable brain anomalies , MIM#617481) PMID:26539891 PMID:28334956
- TUBB2A: green, (monoallelic; Cortical dysplasia, complex, with other brain malformations 5 MIM#615763) PMID:32571897 PMID:29547997
- CIBAR1: green, (biallelic; Polydactyly, postaxial, type A9, MIM#	618219) PMID:30395363 PMID:38853702
- RPS29: amber, (monoallelic; Diamond-Blackfan anemia 13, MIM# 615909) PMID:24829207
- ENPP1: green, (both monoallelic and biallelic; Arterial calcification, generalized, of infancy, 1, MIM# 208000; Cole disease, MIM# 615522) PMID:24075184 PMID:26617416
- CHEK1 (checkpoint kinase 1): green, (monoallelic; Oocyte/zygote/embryo maturation arrest 21, MIM# 620610) PMID:33953335 PMID:33948904
- MTHFS: green, (biallelic; Neurodevelopmental disorder with microcephaly, epilepsy, and hypomyelination, 618367) PMID:30031689 PMID:31844630
- DSG1: green, (both monoallelic and biallelic (but biallelic mutations cause a more severe disease form); Erythroderma, congenital, with palmoplantar keratoderma, hypotrichosis, and hyper IgE, AR (MIM#615508); Keratosis palmoplantaris striata I, AD (MIM# 148700)) PMID:19558595 PMID:29315490
- ELN: green, (monoallelic; cutis laxa, autosomal dominant 1 MONDO:0007411; supravalvular aortic stenosis MONDO:0008504) PMID:8132745 PMID:9580666
- PAX2: green, (monoallelic; Papillorenal syndrome, MIM# 120330; Renal coloboma syndrome, MONDO:0007352) PMID:21654726 PMID:24676634
- KIRREL1: amber, (biallelic; Nephrotic syndrome, type 23, MIM#	619201) PMID:31472902
- TRIM24: red, (unknown)
- KIAA1549: green, (biallelic; retinitis pigmentosa 86 MONDO:0032834) PMID:30120214 PMID:34027671
- MSH5: green, (biallelic; Spermatogenic failure 74, MIM# 619937; Premature ovarian failure 13, MIM#617442) PMID:28175301 PMID:9916805
- GABRA3: green, (x-linked; Epilepsy, X-linked 2, with or without impaired intellectual development and dysmorphic features, MIM# 301091)
- MED25: green, (biallelic; Basel-Vanagait-Smirin-Yosef syndrome, MIM# 616449; Congenital cataract-microcephaly-naevus flammeus syndrome MONDO:0014643) PMID:25792360 PMID:32816121
- NDUFS5: red, (unknown)
- FANCG: green, (biallelic; Fanconi anaemia, complementation group G, MIM# 614082; MONDO:0013565) PMID:9806548 PMID:12552564
- HNRNPD: green, (monoallelic; Complex neurodevelopmental disorder MONDO:0100038, HNRNPD-related) PMID:33057194 PMID:33874999
- SLC29A3: green, (biallelic; Histiocytosis-lymphadenopathy plus syndrome, MIM# 602782) PMID:18940313 PMID:19336477
- RPL3L: green, (biallelic; Cardiomyopathy, dilated, 2D, MIM# 619371; Neonatal dilated cardiomyopathy) PMID:32870709
- HELQ: amber, (monoallelic; Primary ovarian insufficiency MONDO:0005387, HELQ-related) PMID:34794894 PMID:24005329
- SENP7: green, (biallelic; Arthrogryposis multiplex congenita, MONDO:0015168, SENP7-related) PMID:38972567
- KITLG: green, (both monoallelic and biallelic; Deafness, autosomal dominant 69, unilateral or asymmetric, MIM# 616697; deafness) PMID:26522471 PMID:35543077
- IFNAR1: green, (biallelic; Immunodeficiency 106, susceptibility to viral infections, MIM# 619935; Severe disease caused by Yellow Fever vaccine and Measles vaccine) PMID:31270247 PMID:35442418
- NPHP1: green, (biallelic; Joubert syndrome 4, MIM# 609583; Nephronophthisis 1, juvenile, MIM# 256100) PMID:15138899 PMID:32139166
- PMFBP1: green, (biallelic; Male infertility with teratozoospermia due to single gene mutation, MONDO:0018394) PMID:33484382 PMID:33452591
- ATP1A2: green, (both monoallelic and biallelic; Alternating hemiplegia of childhood 1, MIM#104290; Fetal akinesia, respiratory insufficiency, microcephaly, polymicrogyria, and dysmorphic facies, MIM# 619602) PMID:29343472 PMID:31608932
- LRRC45: amber, (biallelic; Neurodevelopmental disorder MONDO:0700092, LRRC45-related) PMID:39638757
- CALM2: green, (monoallelic; Long QT syndrome 15 MIM#616249; CPVT) PMID:31983240
- MIR2861 (microRNA 2861): red, (both monoallelic and biallelic (but biallelic mutations cause a more severe disease form); osteoporosis MONDO:0005298) PMID:19920351
- SPTBN1: green, (monoallelic; Developmental delay, impaired speech, and behavioural abnormalities, MIM# 619475; Neurodevelopmental Syndrome)
- GALC: green, (biallelic; Krabbe disease, MIM# 245200; MONDO:0009499) PMID:20886637
- IARS2: green, (biallelic; Cataracts, growth hormone deficiency, sensory neuropathy, sensorineural hearing loss, and skeletal dysplasia, MIM# 616007) PMID:28328135 PMID:30419932
- LRRC7: green, (monoallelic; Intellectual developmental disorder, autosomal dominant 77, MIM# 621415) PMID:39256359
- DBF4: red, (biallelic; severe congenital neutropenia MONDO:0018542) PMID:36841265
- COPZ1: amber, (biallelic; Neutropenia, severe congenital, 12, autosomal recessive MIM#	621439) PMID:39642330
- CRYBB2: green, (monoallelic; Cataract 3, multiple types, MIM# 601547) PMID:9158139 PMID:10634616
- CLDN2: red, (monoallelic; Susceptibility to pancreatitis; Azoospermia, obstructive, with nephrolithiasis, MIM#	301060) PMID:29884332 PMID:31163246
- FUT6: red, (unknown; Fucosyltransferase 6 deficiency, MIM# 613852)
- SEC23B: green, (biallelic; Dyserythropoietic anemia, congenital, type II , MIM#224100; Cowden syndrome 7, MIM#	616858) PMID:19561605 PMID:19621418
- DDX6: green, (monoallelic; Intellectual developmental disorder with impaired language and dysmorphic facies, MIM#618653) PMID:31422817
- GNAT2: green, (biallelic; Achromatopsia 4, MIM#613856) PMID:32203983 PMID:17251445
- KCNA3: green, (monoallelic; Neurodevelopmental disorder, MONDO:0700092, KCNA3-related) PMID:37964487
- CDH23: green, (biallelic; Usher syndrome, type 1D (MIM# 601067); Deafness, autosomal recessive 12 (MIM # 601386) Usher syndrome, type 1D/F digenic (MIM #601067)) PMID:11138009 PMID:25468891
- MANBA: green, (both monoallelic and biallelic; Mannosidosis, beta, MIM# 248510; MONDO:0009562) PMID:30552791 PMID:25741867
- FAT2: green, (monoallelic; Spinocerebellar ataxia 45, MIM#617769) PMID:33884300 PMID:29053796
- PEX2: green, (biallelic; Peroxisome biogenesis disorder 5A (Zellweger) - MIM#614866; Peroxisome biogenesis disorder 5B - MIM#614867) PMID:14630978 PMID:10528859
- SH2B3 (SH2B adaptor protein 3): green, (both monoallelic and biallelic; Predisposition to haematological malignancies; Myeloproliferation and multi-organ autoimmunity) PMID:26457647 PMID:23908464
- CEP135: green, (biallelic; Microcephalic primordial dwarfism; Microcephaly 8, primary, autosomal recessive, 614673) PMID:30214071 PMID:22521416
- SEPSECS: green, (biallelic; Pontocerebellar hypoplasia type 2D, 613811; cerebellar ataxia and cognitive impairment) PMID:20920667 PMID:25044680
- CD79B: green, (biallelic; Agammaglobulinaemia 6, MIM#612692) PMID:17709424 PMID:17675462
- KRIT1: green, (monoallelic; Cavernous malformations of CNS and retina, 116860; Cerebral cavernous malformations-1, 116860) PMID:16571644 PMID:29593473
- CYB561 (cytochrome b561): green, (biallelic; Orthostatic hypotension 2, MIM#	618182) PMID:29343526 PMID:31822578
- EDEM3: green, (biallelic; Congenital disorder of glycosylation, type 2V, MIM# 619493) PMID:34143952
- PRDM9: green, (monoallelic; Inherited primary ovarian failure MONDO:0019852) PMID:34257419
- HDAC3: green, (monoallelic; Neurodevelopmental disorder, MONDO:0700092, HDAC3-related) PMID:39047730
- SET: green, (monoallelic; Intellectual developmental disorder, autosomal dominant 58, MIM#618106; intellectual disability, autosomal dominant 58, MONDO:0020847) PMID:29688601 PMID:29907757
- MAP4K4: green, (monoallelic)
- NOG: green, (monoallelic; NOG-related symphalangism spectrum disorder MONDO:0100521) PMID:11846737 PMID:18440889
- MEF2C (myocyte enhancer factor 2C): green, (monoallelic; Chromosome 5q14.3 deletion syndrome, 613443; Mental retardation, stereotypic movements, epilepsy, and/or cerebral malformations, 613443) PMID:19876902 PMID:19471318
- DCT: green, (biallelic; Oculocutaneous albinism, type VIII, MIM# 619165) PMID:33100333
- TBX1: green, (monoallelic; DiGeorge syndrome MIM# 188400; Velocardiofacial syndrome MIM# 192430) PMID:20301696 PMID:31830774
- PUS1: green, (biallelic; Myopathy, lactic acidosis, and sideroblastic anemia 1, MIM# 600462) PMID:25227147 PMID:17056637
- FOXP1: green, (monoallelic; Mental retardation with language impairment and with or without autistic features, MIM# 613670) PMID:26633542 PMID:28741757
- CSNK1E: red, (monoallelic; Developmental and epileptic encephalopathy, MONDO:0100062, CSNK1E-related) PMID:30488659 PMID:40751262
- LRRC8C: amber, (monoallelic; TIMES syndrome MIM#621056) PMID:39623139
- SLC38A8: green, (biallelic; Foveal hypoplasia 2, with or without optic nerve misrouting and/or anterior segment dysgenesis OMIM:609218; foveal hypoplasia - optic nerve decussation defect -) PMID:32744312
- TRIP12: green, (monoallelic; Mental retardation autosomal dominant 49, Clark-Baraitser Syndrome, MIM#617752) PMID:27848077 PMID:28251352
- CD28: amber, (biallelic; Immunodeficiency-123 with HPV-related verrucosis (IMD123), MIM#620901; isolated susceptibility to cutaneous  - and  -HPVs) PMID:34214472
- GBE1: green, (biallelic; Glycogen storage disease due to glycogen branching enzyme deficiency MONDO:0009292) PMID:8613547
- CACNA1F: green, (x-linked; Aland Island eye disease MIM#300600; Cone-rod dystrophy, X-linked, 3 MIM#300476) PMID:17525176 PMID:16505158
- GLI3: green, (monoallelic; Polydactyly, postaxial, types A1 and B, MIM#174200; Greig cephalopolysyndactyly syndrome MIM#175700) PMID:32591344 PMID:18000979
- SMN1: green, (biallelic; Spinal muscular atrophy-1, MIM# 253300) PMID:32644125 PMID:32644120
- PRMT9: green, (biallelic; Neurodevelopmental disorder, MONDO:0700092, PRMT9-related) PMID:38561334 PMID:41260215
- LMOD3: green, (biallelic; Nemaline myopathy 10, MIM# 616165) PMID:29331079 PMID:25250574
- DAP3: green, (biallelic; Perrault syndrome 7, MIM# 621101) PMID:39701103
- CCDC174: amber, (biallelic; Hypotonia, infantile, with psychomotor retardation - IHPMR, 616816) PMID:26358778
- PHKA2: green, (x-linked; Glycogen storage disease, type IXa1 and a2, MIM# 306000) PMID:7711737 PMID:7847371
- RPA2: red, (both monoallelic and biallelic; Telomere syndrome, MONDO:0100137, RPA2-related) PMID:41703052 PMID:39231615
- LYSET: green, (biallelic; Dysostosis multiplex, Ain-Naz type 619345) PMID:33252156 PMID:40171858
- KCNN2: green, (monoallelic; Neurodevelopmental disorder with or without variable movement or behavioural abnormalities, MIM#619725) PMID:33242881
- PEX1: green, (biallelic; Heimler syndrome 1 234580; Peroxisome biogenesis disorder 1A (Zellweger) 214100) PMID:26387595
- REEP6: green, (biallelic; Retinitis pigmentosa 77, MIM# 617304) PMID:27889058 PMID:33917198
- SOD2: red, (both monoallelic and biallelic; {Microvascular complications of diabetes 6} 612634; Dilated cardiomyopathy MONDO:0005021, lethal neonatal, SOD2-related) PMID:31494578
- FSD1L: green, (biallelic; Neurodevelopmental disorder, MONDO:0700092, FSD1L-related)
- NOVA2: green, (monoallelic; Neurodevelopmental disorder with or without autistic features and/or structural brain abnormalities, MIM# 618859) PMID:32197073
- SRPK3: green, (x-linked; Myopathy, MONDO:0005336, digenic SRPK3- and TTN-related; Intellectual developmental disorder, X-linked, 114, MIM#301134) PMID:38429495 PMID:39073169
- COQ2: green, (biallelic; Coenzyme Q10 deficiency, primary, 1, MIM# 607426; MONDO:0011829) PMID:16400613 PMID:17332895
- UQCRFS1: green, (biallelic; Mitochondrial Complex III deficiency; lactic acidosis) PMID:31883641
- MBL2: red, (monoallelic; {Chronic infections, due to MBL deficiency} 614372)
- RPL36: amber, (monoallelic; Osteosarcoma, soft tissue sarcomas; Diamond Blackfan Anemia) PMID:28297620 PMID:19061985
- RARG (retinoic acid receptor gamma): red, (monoallelic; Ectodermal dysplasia syndrome, MONDO:0019287, RARG-related) PMID:41830175
- SLC26A3: green, (biallelic; Diarrhoea 1, secretory chloride, congenital, MIM# 214700) PMID:31325522 PMID:19861545
- UNC13C (unc-13 homolog C): amber, (biallelic; Neurodevelopmental disorder, MONDO:0700092) PMID:41399760
- ADAM17: green, (biallelic; Inflammatory neonatal-onset skin and bowel disease, MIM#614328) PMID:22010916 PMID:25804906
- CLCN7: green, (both monoallelic and biallelic; Hypopigmentation, organomegaly, and delayed myelination and development, MIM# 618541; Osteopetrosis, autosomal recessive 4, MIM# 611490) PMID:31155284
- GRXCR2: green, (biallelic; Deafness, autosomal recessive 101, MIM# 615837) PMID:24619944 PMID:33528103
- GJA8: green, (monoallelic; Cataract 1, multiple types, MIM# 116200; Microphthalmia) PMID:30498267 PMID:29464339
- PBXIP1: red, (biallelic; non-syndromic genetic hearing loss, MONDO:0019497, PBXIP1-related) PMID:39786576 PMID:38947059
- COLEC11 (collectin subfamily member 11): green, (biallelic; 3MC syndrome 2, MIM# 265050) PMID:21258343 PMID:26789649
- DIAPH2: red, (unknown)
- BHLHA9: green, (biallelic; Syndactyly, mesoaxial synostotic, with phalangeal reduction, MIM# 609432) PMID:25466284 PMID:34272776
- ALAD: green, (biallelic; Porphyria, acute hepatic , MIM#612740) PMID:16343966 PMID:30724374
- DMAP1 (DNA methyltransferase 1 associated protein 1): green, (biallelic; Neurodevelopmental disorder, MONDO:0700092, DMAP1-related)
- FOXM1: amber, (monoallelic; Moyamoya disease, MONDO:0016820) PMID:38969938
- GNAS: green, (monoallelic; Disorder of GNAS inactivation MONDO:0800466; Osseous heteroplasia, progressive (166350) AD)
- EDN1: amber, (biallelic; Auriculocondylar syndrome 3, MIM# 615706) PMID:23315542 PMID:23913798
- NDUFAF3: green, (biallelic; Mitochondrial complex I deficiency, nuclear type 18 - MIM#618240) PMID:27986404 PMID:29344937
- PGAM2: green, (biallelic; Glycogen storage disease X, MIM# 261670) PMID:8447317 PMID:34237446
- GLUD1: green, (monoallelic; Hyperinsulinism-hyperammonemia syndrome, MIM# 606762) PMID:11214910 PMID:11297618
- IGFALS: green, (biallelic; Acid-labile subunit, deficiency of, MIM# 615961) PMID:14762184 PMID:21396577
- RANGRF: red, (monoallelic; Brugada syndrome, MONDO:0015263)
- TCF20: green, (monoallelic; Developmental delay with variable intellectual impairment and behavioral abnormalities, AD, MIM#618430) PMID:30739909 PMID:30819258
- ITGB6: green, (biallelic; Amelogenesis imperfecta, type IH, MIM# 616221) PMID:25431241 PMID:26695873
- USH1C: green, (both monoallelic and biallelic; Usher syndrome, type 1C, MIM# 276904; Deafness, autosomal recessive 18A, MIM# 602092) PMID:31858762 PMID:10973247
- NDUFV1: green, (biallelic; Mitochondrial complex I deficiency, nuclear type 4 MIM#618225) PMID:34807224
- OGFRL1 (opioid growth factor receptor like 1): red, (biallelic; Cherubism (MONDO:0007315), OGFRL1-related)
- SLC6A1: green, (monoallelic; Myoclonic-atonic epilepsy, MIM#616421) PMID:29315614
- MDH1: amber, (biallelic; epilepsy; microcephaly) PMID:31538237 PMID:40959467
- NUF2: red, (monoallelic; microcephaly; short stature)
- HPS3: green, (biallelic; Hermansky-Pudlak syndrome 3, MIM# 614072; MONDO:0013555) PMID:11455388 PMID:31880485
- SEC61A1: green, (monoallelic; Hyperuricemic nephropathy, familial juvenile, 4, MIM# 617056; Immunodeficiency, common variable, 15, MIM# 620670) PMID:27392076 PMID:32325141
- CLCN5: green, (x-linked; Dent disease, MIM#300009; Hypophosphatemic rickets, MIM#300554)
- PRDX1: green, (other; methylmalonic aciduria and homocystinuria type cblC MONDO:0010184) PMID:29302025 PMID:35190856
- PDS5B: amber, (monoallelic; Neurodevelopmental disorder, MONDO:0700092)
- SYCP3: amber, (monoallelic; Spermatogenic failure 4, MIM# 270960; Pregnancy loss, recurrent, 4, MIM# 270960) PMID:14643120 PMID:19110213
- IRAK1: red, (x-linked; Susceptibility to bacterial infections) PMID:28069966
- PARS2: green, (biallelic; Epileptic encephalopathy, early infantile, 75, MIM# 618437) PMID:29410512 PMID:28077841
- RAPGEF2 (Rap guanine nucleotide exchange factor 2): green, (monoallelic; Neurodevelopmental disorder, MONDO:0700092; amyotrophic lateral sclerosis MONDO:0004976) PMID:41556274 PMID:30636905
- LTBP2: green, (biallelic; Glaucoma 3, primary congenital, D 613086; Microspherophakia and/or megalocornea, with ectopia lentis and with or without secondary glaucoma, MIM# 251750) PMID:19656777 PMID:19361779
- IMMP2L: red, (monoallelic; Autism MONDO:0005260, IMMP2L-related) PMID:29788020 PMID:29152845
- PLEKHM1: green, (both monoallelic and biallelic; Osteopetrosis, autosomal dominant 3, MIM# 618107; Osteopetrosis, autosomal recessive 6 , MIM# 611497) PMID:27291868 PMID:21054159
- FARS2: green, (biallelic; combined oxidative phosphorylation defect type 14 MONDO:0013986; hereditary spastic paraplegia 77 MONDO:0014882) PMID:30250868 PMID:30177229
- DOT1L: green, (monoallelic; Nil-Deshwan neurodevelopmental syndrome, MIM# 621265) PMID:37827158
- HMBS (hydroxymethylbilane synthase): green, (both monoallelic and biallelic (but biallelic mutations cause a more severe disease form); Porphyria, acute intermittent, MIM#176000; Porphyria, acute intermittent, non-erythroid variant, MIM#176000)
- AP1M2: red, (biallelic; Inborn error of immunity, MONDO:0003778) PMID:41451456
- NSMCE3: green, (biallelic; Lung disease, immunodeficiency, and chromosome breakage syndrome, MIM#617241) PMID:27427983 PMID:40728043
- ALG11: green, (biallelic; Congenital disorder of glycosylation, type Ip, MIM# 613661) PMID:30676690
- GABRB2 (gamma-aminobutyric acid type A receptor subunit beta2): green, (monoallelic; Epileptic encephalopathy, infantile or early childhood, 2, MIM# 617829) PMID:27789573 PMID:29100083
- TMEM98: green, (monoallelic; Nanophthalmos 4 MIM#615972) PMID:24852644 PMID:26392740
- KCNJ8: green, (monoallelic; Brugada syndrome 1 MONDO:0011001, KCNJ8-related; Hypertrichotic osteochondrodysplasia Cantu type MONDO:0009406, KCNJ8-related) PMID:29959160 PMID:24176758
- ANO4: green, (monoallelic; neurodevelopmental disorder MONDO:0700092, ANO4-related) PMID:38744284
- WRAP73: amber, (biallelic; Anterior segment dysgenesis, MONDO:0019503, WRAP73-related) PMID:33693649
- ARMC1: red, (unknown)
- SLC4A1: green, (both monoallelic and biallelic; Cryohydrocytosis MIM# 185020; Distal renal tubular acidosis 4 with haemolytic anaemia MIM# 611590) PMID:16227998 PMID:15211439
- BOC (BOC cell adhesion associated, oncogene regulated): red, (monoallelic; Orofacial clefting, MONDO:0000358, BOC-related) PMID:40464334 PMID:28677295
- BMS1: red, (monoallelic; aplasia cutis congenita MONDO:0007145) PMID:23785305
- KLF11: red, (monoallelic; Maturity-onset diabetes of the young, type VII MIM#610508) PMID:15774581 PMID:26248217
- ELANE: green, (monoallelic; Neutropaenia, severe congenital 1, autosomal dominant, MIM# 202700; Neutropaenia, cyclic, MIM# 162800) PMID:19036076 PMID:33968054
- CACNA2D3: red, (unknown) PMID:31275518 PMID:22542183
- MLIP: green, (biallelic; Myopathy with myalgia, increased serum creatine kinase, and with or without episodic rhabdomyolysis, MIM# 620138) PMID:34581780
- MAFB: green, (monoallelic; Multicentric carpotarsal osteolysis syndrome (MIM#166300); Duane retraction syndrome 3, MIM# 617041) PMID:23956186 PMID:30208859
- CSTF2: amber, (x-linked; Intellectual developmental disorder, X-linked 113, MIM# 301116) PMID:32816001
- DLL3: green, (biallelic; Spondylocostal dysostosis 1, autosomal recessive, MIM# 277300) PMID:10742114 PMID:12746394
- SMARCA4: green, (monoallelic; Coffin-Siris syndrome 4, MIM# 614609; Otosclerosis MONDO:0005349, SMARCA4-related) PMID:22426308 PMID:37399313
